microRNA set: GGCGGGG
Species: Homo sapiens
Database: miEAA, miRBase Seed family mature

microRNAs (4):
hsa-miR-663a, hsa-miR-6787-5p, hsa-miR-10396b-5p, hsa-miR-1908-5p
